Gene set: Methoxyhydroxyphenylglycol
Species: Homo sapiens
Database: Enrichr library PhenGenI Association 2021
Set type: genes mapped to variants associated with a trait
Resource: https://www.ncbi.nlm.nih.gov/gap/phegeni

Genes (89):
C4orf17 ATP2B4 CACNB2 OPTC MRRFP1 RPL30P7 SPOPL RPL15P22 COL4A3 RPL3P12 EMX2 HSP90AB2P RPL7AP56 RPL18P8 PGBD4P4 RAB11FIP2 ANKRD26P4 MIR646 MIR4417 LOC101928516 GRXCR1 PIRAT1 TRMT112P6 SLC25A5P5 C10orf90
FLJ33534 CCND3 RPL23AP59 CYLC2 RNA5SP156 PIGFP3 EMP2 LOC654841 CYCSP14 PIEZO2 MN1 PPL ANKRD33B CLEC14A MCPH1 SSTR1 SETP8 ROBO2 NAALADL2 VENTXP1 RPL23AP54 LINC03041 VN2R3P DRC1 RPS2P21
LINC00290 CSMD2 YWHABP1 ELF2P2 ADAM12 LYPLA1P3 UQCRHP2 EFCAB11 RNA5SP291 MIR4689 FOXC1 MTCO2P1 RNA5SP173 RNU6-14P DIRC3 TAS2R1 MYO9A NXPH2 YWHAZP5 TMEM114 CADM1 MAGEB5 RSL24D1P11 FTLP7 MRPS17P7
GIT2 KLHL13 MAGEB2 RXFP2 SEC14L5 RPS26P51 B3GAT2 CDC42EP3 NRXN1 TPD52 LOC101928354 DOCK1 ATPSCKMT SNX2P2
